Organism: Homo sapiens
Source: miEAA, miRPathDB GO Molecular function mature

microRNAs (9):
hsa-miR-1252-3p, hsa-miR-17-5p, hsa-miR-181b-5p, hsa-miR-21-5p, hsa-miR-342-5p, hsa-miR-4641, hsa-miR-548az-5p, hsa-miR-548t-5p, hsa-miR-571

microRNA set: peptide-lysine-N-acetyltransferase activity
